Organism: Homo sapiens
Source: Enrichr library Virus-Host PPI P-HIPSTer 2020
Set type: human proteins that interact, or are predicted to interact, with a virus or viral protein
Resource: http://phipster.org/

Genes (29):
CFHR2 CSMD2 STAT1 SRC SVEP1 CFHR1 SELP VCAM1 EP300 C4BPB F13B CXADR BAG3 C4BPA APOH EGFR CD55 CFH ILK ARHGEF4 CFHR5 CD8A STAT3 CD46 ATM
GRB2 SEZ6L2 CSMD3 CSMD1

Gene list: Human adenovirus 7 fiber
